Organism: Homo sapiens
Source: Probes & Drugs

Targets (4):
- PDE4A (phosphodiesterase 4A): inhibitor; biochemical pActivity 5.12
- PDE4B (phosphodiesterase 4B): inhibitor; biochemical pActivity 5.07
- PDE4C (phosphodiesterase 4C): inhibitor; biochemical pActivity 5.76
- PDE4D (phosphodiesterase 4D): inhibitor; biochemical pActivity 5.45

Compound: PD077830
